Organism: Rattus norvegicus
Source: miEAA, GO Annotations indirect mature

microRNAs (3):
rno-miR-1-3p, rno-miR-133b-3p, rno-miR-133a-3p

microRNA set: multivesicular body (GO:0005771)
